# mitochondrial complex IV deficiency nuclear type 23

Organism: Saccharomyces cerevisiae S288C
Source: Alliance of Genome Resources disease annotations
Evidence codes: IEA electronic annotation; IMP mutant phenotype; ISS sequence or structural similarity

A cytochrome-c oxidase deficiency disease characterized by infantile onset encephalopathy that has material basis in homozygous mutation in the COX11 gene on chromosome 17q22.

Associated genes (1):
- COX11 (Cox11p): implicated, IMP PMID:38068960; ISS based on COX11 (Hsa) PMID:38068960 | implicated via orthology, IEA based on COX11 (Hsa)

Identifier: DOID:0070485
Synonyms: MC4DN23
Parent terms: is a autosomal recessive disease; is a cytochrome-c oxidase deficiency disease
